GO term: chylomicron remnant clearance
Species: Rattus norvegicus
Database: Gene Ontology annotations
Description: The process in which a chylomicron remnant is removed from the blood via receptor-mediated endocytosis into liver cells and its constituent parts degraded.
Identifier: GO:0034382
Parent terms: is a triglyceride-rich lipoprotein particle clearance
Aspect: biological process
Evidence codes: IBA biological aspect of ancestor; IDA direct assay; ISO sequence orthology; ISS sequence or structural similarity

Genes annotated directly (6):
- Apoc1 (apolipoprotein C1): involved in, ISO
- Apoc2 (apolipoprotein C2): involved in, IBA; ISO
- Apoc3 (apolipoprotein C3): involved in, ISO
- Apoe (apolipoprotein E): involved in, ISS; ISO
- Lipc (lipase C, hepatic type): involved in, IDA PMID:8192680
- Lmf1 (lipase maturation factor 1): acts upstream of or within, ISO
